Gene list: Intellectual disability-severe speech delay-mild dysmorphism syndrome ORPHA:391372
Species: Homo sapiens
Database: Enrichr library Orphanet Augmented 2021
Set type: genes associated with a disease
Resource: http://www.orphadata.org/

Genes (101):
BTBD9, RASGEF1B, MDM4, REL, SLA, BCAS2P2, AK9, ARID5B, CD40LG, ANKRD12, CD6, TNFSF8, ZNF26, CD47, BRD10, RLIMP1, PYHIN1, MAST4, FOXP1, CD3G, SLA2, N4BP2L1, CCDC30, PLEKHA3, ITK,
SENP7, ARHGAP15, TTC39B, CD84, N4BP2L2, KLRD1, KMT2E, FAM228B, USF3, WHAMMP3, PTGDR, HNRNPA1P54, CA5B, RIPOR2, EPC1, CD5, RHD, GBP4, GPR183, IKZF3, PNRC1, FBXL20, STK17B, PPIAL4G, SYNE1,
GPR18, GIMAP1, PARP15, NLRC3, GPR82, GDPGP1, RC3H1, CD2, KLRB1, ZBTB25, CLEC2D, CYSLTR1, TNRC6B, INO80D, PIK3IP1, PTPRC, CNOT6L, ZNF506, ARID4A, GPR171, ZNF383, HECA, IL7R, CFLAR, SULT1B1,
HACD4, RPS6KA5, ZBTB20, THEMIS, SLFN12L, SCML4, ARID4B, XAF1, CCR4, ZNF44, SNX29P2, CYLD, ZNF333, GIMAP7, TCAF2, GABPB2, GVINP1, ZC3H6, ZNF493, CRBN, PHC3, CREBRF, ANKRD44, TCP11L2, CARINH,
HELB
